Organism: Mus musculus
Source: Mouse Genome Informatics, Mammalian Phenotype annotations of single-gene genotypes

Genes whose perturbation gives this phenotype (1):
- Flnb (filamin, beta): Flnb<Gt(BGB085)Byg>/Flnb<Gt(BGB085)Byg> PMID:17360453

Further genes annotated to more specific terms (2):
Gas2l2, Psph

Phenotype: abnormal middle cerebral artery morphology
any structural anomaly of the major paired arteries that arise from the internal carotid artery and supply blood to a portion of the frontal lobe and the lateral surface of the temporal and parietal lobes
Identifier: MP:0020487
Synonyms: abnormal MCA morphology
Parent terms: is a abnormal cerebral artery morphology
Child terms with annotated genes: anastomosis between middle cerebral arteries (1); abnormal middle cerebral artery origin (1)
